Organism: Homo sapiens
Source: miEAA, KEGG mature

microRNAs (1077):
hsa-let-7a-2-3p, hsa-let-7a-3p, hsa-let-7a-5p, hsa-let-7b-3p, hsa-let-7b-5p, hsa-let-7c-5p, hsa-let-7d-5p, hsa-let-7e-5p, hsa-let-7f-1-3p, hsa-let-7f-2-3p, hsa-let-7f-5p, hsa-let-7g-3p, hsa-let-7g-5p, hsa-let-7i-5p, hsa-miR-1-3p, hsa-miR-100-3p, hsa-miR-100-5p, hsa-miR-101-3p, hsa-miR-103a-3p, hsa-miR-106a-5p, hsa-miR-106b-5p, hsa-miR-107, hsa-miR-10a-5p, hsa-miR-1182, hsa-miR-1184,
hsa-miR-1185-1-3p, hsa-miR-1185-2-3p, hsa-miR-1208, hsa-miR-122-3p, hsa-miR-122-5p, hsa-miR-1224-3p, hsa-miR-1224-5p, hsa-miR-1225-3p, hsa-miR-1227-3p, hsa-miR-1231, hsa-miR-1234-3p, hsa-miR-1236-3p, hsa-miR-1237-5p, hsa-miR-1238-3p, hsa-miR-1238-5p, hsa-miR-124-3p, hsa-miR-1245b-3p, hsa-miR-1246, hsa-miR-1247-3p, hsa-miR-1248, hsa-miR-1249-5p, hsa-miR-1250-3p, hsa-miR-1251-3p, hsa-miR-1252-5p, hsa-miR-125a-3p,
hsa-miR-125b-2-3p, hsa-miR-125b-5p, hsa-miR-126-5p, hsa-miR-1260a, hsa-miR-1260b, hsa-miR-1261, hsa-miR-1266-5p, hsa-miR-1268a, hsa-miR-1268b, hsa-miR-1269a, hsa-miR-1269b, hsa-miR-1271-5p, hsa-miR-1273h-3p, hsa-miR-1273h-5p, hsa-miR-1277-5p, hsa-miR-128-3p, hsa-miR-1281, hsa-miR-1287-5p, hsa-miR-1288-3p, hsa-miR-1288-5p, hsa-miR-129-5p, hsa-miR-1292-3p, hsa-miR-1293, hsa-miR-1296-3p, hsa-miR-1296-5p,
hsa-miR-1298-3p, hsa-miR-1301-3p, hsa-miR-1304-3p, hsa-miR-1304-5p, hsa-miR-1307-3p, hsa-miR-130a-3p, hsa-miR-130a-5p, hsa-miR-130b-3p, hsa-miR-130b-5p, hsa-miR-132-3p, hsa-miR-1321, hsa-miR-133a-3p, hsa-miR-134-5p, hsa-miR-1343-5p, hsa-miR-135a-5p, hsa-miR-136-3p, hsa-miR-136-5p, hsa-miR-138-5p, hsa-miR-139-5p, hsa-miR-140-3p, hsa-miR-141-5p, hsa-miR-142-3p, hsa-miR-142-5p, hsa-miR-143-3p, hsa-miR-143-5p,
hsa-miR-144-3p, hsa-miR-144-5p, hsa-miR-1468-3p, hsa-miR-146a-3p, hsa-miR-1470, hsa-miR-147a, hsa-miR-148a-3p, hsa-miR-148a-5p, hsa-miR-148b-3p, hsa-miR-149-3p, hsa-miR-149-5p, hsa-miR-150-5p, hsa-miR-151a-3p, hsa-miR-151a-5p, hsa-miR-151b, hsa-miR-152-3p, hsa-miR-153-5p, hsa-miR-1537-5p, hsa-miR-1538, hsa-miR-155-5p, hsa-miR-15a-5p, hsa-miR-15b-3p, hsa-miR-15b-5p, hsa-miR-16-1-3p, hsa-miR-16-5p,
hsa-miR-17-3p, hsa-miR-17-5p, hsa-miR-181a-5p, hsa-miR-181b-2-3p, hsa-miR-181b-3p, hsa-miR-181b-5p, hsa-miR-181c-5p, hsa-miR-181d-5p, hsa-miR-182-5p, hsa-miR-1825, hsa-miR-1827, hsa-miR-183-3p, hsa-miR-183-5p, hsa-miR-184, hsa-miR-185-3p, hsa-miR-185-5p, hsa-miR-186-3p, hsa-miR-186-5p, hsa-miR-188-3p, hsa-miR-188-5p, hsa-miR-18a-3p, hsa-miR-1908-5p, hsa-miR-1909-3p, hsa-miR-190a-3p, hsa-miR-1910-3p,
hsa-miR-1914-5p, hsa-miR-192-5p, hsa-miR-193b-3p, hsa-miR-193b-5p, hsa-miR-194-3p, hsa-miR-195-5p, hsa-miR-196a-5p, hsa-miR-196b-5p, hsa-miR-1976, hsa-miR-199a-5p, hsa-miR-199b-5p, hsa-miR-19a-3p, hsa-miR-19b-3p, hsa-miR-203a-3p, hsa-miR-203a-5p, hsa-miR-204-3p, hsa-miR-204-5p, hsa-miR-205-3p, hsa-miR-205-5p, hsa-miR-208a-3p, hsa-miR-208a-5p, hsa-miR-208b-3p, hsa-miR-208b-5p, hsa-miR-20a-5p, hsa-miR-20b-5p,
hsa-miR-21-5p, hsa-miR-210-3p, hsa-miR-211-3p, hsa-miR-211-5p, hsa-miR-2110, hsa-miR-2113, hsa-miR-2116-3p, hsa-miR-212-3p, hsa-miR-212-5p, hsa-miR-214-3p, hsa-miR-214-5p, hsa-miR-215-3p, hsa-miR-215-5p, hsa-miR-216a-3p, hsa-miR-216a-5p, hsa-miR-216b-5p, hsa-miR-218-2-3p, hsa-miR-218-5p, hsa-miR-219b-3p, hsa-miR-219b-5p, hsa-miR-22-3p, hsa-miR-222-3p, hsa-miR-222-5p, hsa-miR-224-5p, hsa-miR-2276-3p,
hsa-miR-2276-5p, hsa-miR-2277-3p, hsa-miR-2278, hsa-miR-2355-3p, hsa-miR-2355-5p, hsa-miR-2392, hsa-miR-23a-3p, hsa-miR-23b-3p, hsa-miR-23c, hsa-miR-24-3p, hsa-miR-2467-3p, hsa-miR-25-3p, hsa-miR-25-5p, hsa-miR-2682-5p, hsa-miR-26a-1-3p, hsa-miR-26a-2-3p, hsa-miR-26a-5p, hsa-miR-26b-5p, hsa-miR-27a-3p, hsa-miR-27b-3p, hsa-miR-27b-5p, hsa-miR-296-3p, hsa-miR-296-5p, hsa-miR-297, hsa-miR-298,
hsa-miR-29a-3p, hsa-miR-29b-2-5p, hsa-miR-29c-3p, hsa-miR-300, hsa-miR-301a-3p, hsa-miR-301b-3p, hsa-miR-302a-3p, hsa-miR-302a-5p, hsa-miR-302b-3p, hsa-miR-302c-3p, hsa-miR-302c-5p, hsa-miR-302d-3p, hsa-miR-302e, hsa-miR-302f, hsa-miR-3064-3p, hsa-miR-3065-3p, hsa-miR-3065-5p, hsa-miR-30a-3p, hsa-miR-30a-5p, hsa-miR-30b-3p, hsa-miR-30b-5p, hsa-miR-30c-1-3p, hsa-miR-30c-2-3p, hsa-miR-30c-5p, hsa-miR-30d-3p,
hsa-miR-30d-5p, hsa-miR-30e-3p, hsa-miR-30e-5p, hsa-miR-31-3p, hsa-miR-31-5p, hsa-miR-3116, hsa-miR-3118, hsa-miR-3120-3p, hsa-miR-3120-5p, hsa-miR-3121-3p, hsa-miR-3122, hsa-miR-3126-5p, hsa-miR-3127-3p, hsa-miR-3134, hsa-miR-3135b, hsa-miR-3138, hsa-miR-3140-3p, hsa-miR-3140-5p, hsa-miR-3145-3p, hsa-miR-3147, hsa-miR-3148, hsa-miR-3149, hsa-miR-3150a-3p, hsa-miR-3150b-3p, hsa-miR-3152-3p,
hsa-miR-3153, hsa-miR-3156-3p, hsa-miR-3157-3p, hsa-miR-3157-5p, hsa-miR-3161, hsa-miR-3163, hsa-miR-3164, hsa-miR-3165, hsa-miR-3169, hsa-miR-3170, hsa-miR-3175, hsa-miR-3176, hsa-miR-3177-3p, hsa-miR-3177-5p, hsa-miR-3178, hsa-miR-3180, hsa-miR-3180-3p, hsa-miR-3180-5p, hsa-miR-3183, hsa-miR-3185, hsa-miR-3186-3p, hsa-miR-3188, hsa-miR-3189-3p, hsa-miR-3190-3p, hsa-miR-3190-5p,
hsa-miR-3192-5p, hsa-miR-3196, hsa-miR-3198, hsa-miR-32-5p, hsa-miR-3201, hsa-miR-3202, hsa-miR-320a-3p, hsa-miR-320b, hsa-miR-320c, hsa-miR-320d, hsa-miR-324-5p, hsa-miR-328-5p, hsa-miR-329-3p, hsa-miR-329-5p, hsa-miR-331-3p, hsa-miR-335-3p, hsa-miR-335-5p, hsa-miR-338-3p, hsa-miR-33a-3p, hsa-miR-33a-5p, hsa-miR-33b-5p, hsa-miR-340-5p, hsa-miR-342-3p, hsa-miR-346, hsa-miR-34a-5p,
hsa-miR-34b-5p, hsa-miR-34c-5p, hsa-miR-3529-3p, hsa-miR-3606-3p, hsa-miR-3609, hsa-miR-361-5p, hsa-miR-3612, hsa-miR-3613-3p, hsa-miR-3614-5p, hsa-miR-3616-3p, hsa-miR-3618, hsa-miR-3619-5p, hsa-miR-362-3p, hsa-miR-3622a-3p, hsa-miR-3622a-5p, hsa-miR-3622b-3p, hsa-miR-363-3p, hsa-miR-363-5p, hsa-miR-3646, hsa-miR-3650, hsa-miR-3652, hsa-miR-3659, hsa-miR-365a-3p, hsa-miR-3660, hsa-miR-3661,
hsa-miR-3666, hsa-miR-3667-3p, hsa-miR-367-3p, hsa-miR-3671, hsa-miR-3672, hsa-miR-3675-3p, hsa-miR-3678-3p, hsa-miR-3679-3p, hsa-miR-3680-3p, hsa-miR-3681-3p, hsa-miR-3688-3p, hsa-miR-3689a-3p, hsa-miR-3689b-3p, hsa-miR-3689c, hsa-miR-3689d, hsa-miR-369-3p, hsa-miR-3690, hsa-miR-3691-3p, hsa-miR-3692-3p, hsa-miR-370-3p, hsa-miR-371a-3p, hsa-miR-371b-5p, hsa-miR-372-3p, hsa-miR-373-3p, hsa-miR-374a-3p,
hsa-miR-374a-5p, hsa-miR-374b-5p, hsa-miR-375-3p, hsa-miR-377-3p, hsa-miR-377-5p, hsa-miR-378a-3p, hsa-miR-378b, hsa-miR-378c, hsa-miR-378d, hsa-miR-378e, hsa-miR-378f, hsa-miR-378h, hsa-miR-378i, hsa-miR-381-3p, hsa-miR-382-3p, hsa-miR-383-5p, hsa-miR-3907, hsa-miR-3910, hsa-miR-3911, hsa-miR-3912-5p, hsa-miR-3913-5p, hsa-miR-3914, hsa-miR-3915, hsa-miR-3919, hsa-miR-3922-3p,
hsa-miR-3922-5p, hsa-miR-3924, hsa-miR-3925-5p, hsa-miR-3926, hsa-miR-3927-3p, hsa-miR-3928-3p, hsa-miR-3929, hsa-miR-3937, hsa-miR-3938, hsa-miR-3941, hsa-miR-3943, hsa-miR-3944-5p, hsa-miR-3960, hsa-miR-3973, hsa-miR-409-5p, hsa-miR-410-3p, hsa-miR-411-5p, hsa-miR-421, hsa-miR-422a, hsa-miR-423-3p, hsa-miR-423-5p, hsa-miR-424-3p, hsa-miR-424-5p, hsa-miR-425-5p, hsa-miR-4257,
hsa-miR-4262, hsa-miR-4264, hsa-miR-4269, hsa-miR-4270, hsa-miR-4271, hsa-miR-4272, hsa-miR-4279, hsa-miR-4283, hsa-miR-4284, hsa-miR-4285, hsa-miR-4287, hsa-miR-4288, hsa-miR-4292, hsa-miR-4294, hsa-miR-4295, hsa-miR-4300, hsa-miR-4306, hsa-miR-4307, hsa-miR-4308, hsa-miR-4309, hsa-miR-431-5p, hsa-miR-4310, hsa-miR-4311, hsa-miR-4313, hsa-miR-4314,
hsa-miR-4317, hsa-miR-4318, hsa-miR-432-3p, hsa-miR-4325, hsa-miR-4328, hsa-miR-4329, hsa-miR-433-5p, hsa-miR-4418, hsa-miR-4420, hsa-miR-4423-3p, hsa-miR-4423-5p, hsa-miR-4425, hsa-miR-4426, hsa-miR-4427, hsa-miR-4429, hsa-miR-4430, hsa-miR-4433a-3p, hsa-miR-4433a-5p, hsa-miR-4433b-5p, hsa-miR-4436b-5p, hsa-miR-4438, hsa-miR-4441, hsa-miR-4443, hsa-miR-4446-5p, hsa-miR-4447,
hsa-miR-4448, hsa-miR-4450, hsa-miR-4452, hsa-miR-4455, hsa-miR-4457, hsa-miR-4458, hsa-miR-4469, hsa-miR-4470, hsa-miR-4471, hsa-miR-4472, hsa-miR-4474-3p, hsa-miR-4475, hsa-miR-4477b, hsa-miR-4478, hsa-miR-4479, hsa-miR-4481, hsa-miR-4482-3p, hsa-miR-4483, hsa-miR-4484, hsa-miR-4485-5p, hsa-miR-4486, hsa-miR-4487, hsa-miR-4488, hsa-miR-4489, hsa-miR-4492,
hsa-miR-4494, hsa-miR-4498, hsa-miR-4499, hsa-miR-449c-5p, hsa-miR-4500, hsa-miR-4503, hsa-miR-4504, hsa-miR-4505, hsa-miR-4508, hsa-miR-450a-1-3p, hsa-miR-450a-2-3p, hsa-miR-450b-5p, hsa-miR-4510, hsa-miR-4511, hsa-miR-4513, hsa-miR-4514, hsa-miR-4515, hsa-miR-4517, hsa-miR-4518, hsa-miR-4520-2-3p, hsa-miR-4520-3p, hsa-miR-4524a-3p, hsa-miR-4524b-3p, hsa-miR-4526, hsa-miR-4528,
hsa-miR-4529-3p, hsa-miR-4530, hsa-miR-4533, hsa-miR-4534, hsa-miR-4539, hsa-miR-454-3p, hsa-miR-455-3p, hsa-miR-4638-5p, hsa-miR-4639-3p, hsa-miR-4639-5p, hsa-miR-4642, hsa-miR-4643, hsa-miR-4644, hsa-miR-4646-3p, hsa-miR-4646-5p, hsa-miR-4647, hsa-miR-4649-3p, hsa-miR-4652-3p, hsa-miR-4653-3p, hsa-miR-4654, hsa-miR-4656, hsa-miR-4658, hsa-miR-4659a-3p, hsa-miR-4659a-5p, hsa-miR-4659b-3p,
hsa-miR-4659b-5p, hsa-miR-466, hsa-miR-4660, hsa-miR-4662b, hsa-miR-4667-3p, hsa-miR-4668-5p, hsa-miR-4672, hsa-miR-4680-5p, hsa-miR-4682, hsa-miR-4683, hsa-miR-4685-3p, hsa-miR-4687-3p, hsa-miR-4689, hsa-miR-4691-3p, hsa-miR-4691-5p, hsa-miR-4692, hsa-miR-4694-5p, hsa-miR-4695-5p, hsa-miR-4697-5p, hsa-miR-4698, hsa-miR-4699-3p, hsa-miR-4703-3p, hsa-miR-4704-5p, hsa-miR-4706, hsa-miR-4707-3p,
hsa-miR-4708-5p, hsa-miR-4709-3p, hsa-miR-4709-5p, hsa-miR-4710, hsa-miR-4711-5p, hsa-miR-4713-5p, hsa-miR-4714-3p, hsa-miR-4714-5p, hsa-miR-4716-3p, hsa-miR-4716-5p, hsa-miR-4717-5p, hsa-miR-4718, hsa-miR-4719, hsa-miR-4722-3p, hsa-miR-4722-5p, hsa-miR-4723-3p, hsa-miR-4723-5p, hsa-miR-4724-5p, hsa-miR-4725-3p, hsa-miR-4725-5p, hsa-miR-4726-3p, hsa-miR-4727-5p, hsa-miR-4728-5p, hsa-miR-4729, hsa-miR-4731-3p,
hsa-miR-4731-5p, hsa-miR-4733-3p, hsa-miR-4734, hsa-miR-4735-5p, hsa-miR-4738-5p, hsa-miR-4739, hsa-miR-4740-5p, hsa-miR-4742-3p, hsa-miR-4743-3p, hsa-miR-4745-3p, hsa-miR-4745-5p, hsa-miR-4749-5p, hsa-miR-4753-3p, hsa-miR-4753-5p, hsa-miR-4755-5p, hsa-miR-4756-3p, hsa-miR-4756-5p, hsa-miR-4757-5p, hsa-miR-4758-5p, hsa-miR-4762-5p, hsa-miR-4768-3p, hsa-miR-4768-5p, hsa-miR-4769-3p, hsa-miR-4769-5p, hsa-miR-4770,
hsa-miR-4772-3p, hsa-miR-4772-5p, hsa-miR-4775, hsa-miR-4776-3p, hsa-miR-4778-3p, hsa-miR-4778-5p, hsa-miR-4779, hsa-miR-4780, hsa-miR-4784, hsa-miR-4789-5p, hsa-miR-4790-3p, hsa-miR-4791, hsa-miR-4795-3p, hsa-miR-4795-5p, hsa-miR-4796-3p, hsa-miR-4797-3p, hsa-miR-4801, hsa-miR-483-3p, hsa-miR-484, hsa-miR-485-5p, hsa-miR-488-5p, hsa-miR-490-3p, hsa-miR-491-5p, hsa-miR-492, hsa-miR-493-3p,
hsa-miR-493-5p, hsa-miR-495-5p, hsa-miR-497-3p, hsa-miR-497-5p, hsa-miR-4999-5p, hsa-miR-499a-3p, hsa-miR-499b-3p, hsa-miR-5001-3p, hsa-miR-5001-5p, hsa-miR-5003-3p, hsa-miR-5004-3p, hsa-miR-5004-5p, hsa-miR-5006-3p, hsa-miR-500a-5p, hsa-miR-500b-3p, hsa-miR-501-3p, hsa-miR-5011-5p, hsa-miR-502-3p, hsa-miR-504-3p, hsa-miR-5047, hsa-miR-505-3p, hsa-miR-506-5p, hsa-miR-507, hsa-miR-5087, hsa-miR-5088-3p,
hsa-miR-5089-3p, hsa-miR-5089-5p, hsa-miR-509-3-5p, hsa-miR-509-5p, hsa-miR-5094, hsa-miR-511-3p, hsa-miR-512-3p, hsa-miR-513a-3p, hsa-miR-513a-5p, hsa-miR-513b-5p, hsa-miR-513c-3p, hsa-miR-513c-5p, hsa-miR-515-5p, hsa-miR-516a-3p, hsa-miR-516b-3p, hsa-miR-5187-5p, hsa-miR-5192, hsa-miR-5193, hsa-miR-5196-3p, hsa-miR-5197-3p, hsa-miR-5197-5p, hsa-miR-519d-3p, hsa-miR-519d-5p, hsa-miR-519e-5p, hsa-miR-520a-3p,
hsa-miR-520a-5p, hsa-miR-520b-3p, hsa-miR-520c-3p, hsa-miR-520d-3p, hsa-miR-520d-5p, hsa-miR-520e-3p, hsa-miR-520f-3p, hsa-miR-520g-3p, hsa-miR-520h, hsa-miR-524-5p, hsa-miR-525-5p, hsa-miR-526b-3p, hsa-miR-532-3p, hsa-miR-542-3p, hsa-miR-545-3p, hsa-miR-545-5p, hsa-miR-548aa, hsa-miR-548ac, hsa-miR-548ae-3p, hsa-miR-548ag, hsa-miR-548ah-3p, hsa-miR-548ah-5p, hsa-miR-548ai, hsa-miR-548aj-3p, hsa-miR-548aj-5p,
hsa-miR-548am-3p, hsa-miR-548ap-3p, hsa-miR-548aq-3p, hsa-miR-548at-5p, hsa-miR-548aw, hsa-miR-548az-5p, hsa-miR-548ba, hsa-miR-548bb-3p, hsa-miR-548c-3p, hsa-miR-548d-3p, hsa-miR-548e-5p, hsa-miR-548f-5p, hsa-miR-548g-5p, hsa-miR-548h-3p, hsa-miR-548j-3p, hsa-miR-548l, hsa-miR-548m, hsa-miR-548n, hsa-miR-548p, hsa-miR-548s, hsa-miR-548t-3p, hsa-miR-548t-5p, hsa-miR-548x-3p, hsa-miR-548x-5p, hsa-miR-548z,
hsa-miR-549a-3p, hsa-miR-552-3p, hsa-miR-552-5p, hsa-miR-557, hsa-miR-5580-3p, hsa-miR-5582-3p, hsa-miR-5583-3p, hsa-miR-5584-5p, hsa-miR-5586-3p, hsa-miR-5587-3p, hsa-miR-5589-3p, hsa-miR-5589-5p, hsa-miR-5590-3p, hsa-miR-5590-5p, hsa-miR-5591-5p, hsa-miR-567, hsa-miR-568, hsa-miR-5683, hsa-miR-5692a, hsa-miR-5692b, hsa-miR-5692c, hsa-miR-5693, hsa-miR-5695, hsa-miR-5698, hsa-miR-570-3p,
hsa-miR-570-5p, hsa-miR-571, hsa-miR-5739, hsa-miR-574-5p, hsa-miR-576-3p, hsa-miR-578, hsa-miR-5787, hsa-miR-580-5p, hsa-miR-582-5p, hsa-miR-583, hsa-miR-584-5p, hsa-miR-585-3p, hsa-miR-589-3p, hsa-miR-590-3p, hsa-miR-593-5p, hsa-miR-595, hsa-miR-599, hsa-miR-603, hsa-miR-605-5p, hsa-miR-607, hsa-miR-6074, hsa-miR-6075, hsa-miR-6086, hsa-miR-6088, hsa-miR-6089,
hsa-miR-6090, hsa-miR-6124, hsa-miR-6125, hsa-miR-6127, hsa-miR-6129, hsa-miR-6130, hsa-miR-6132, hsa-miR-6133, hsa-miR-6134, hsa-miR-615-3p, hsa-miR-6165, hsa-miR-619-5p, hsa-miR-623, hsa-miR-625-5p, hsa-miR-627-3p, hsa-miR-629-3p, hsa-miR-631, hsa-miR-632, hsa-miR-633, hsa-miR-634, hsa-miR-636, hsa-miR-642a-3p, hsa-miR-642a-5p, hsa-miR-642b-3p, hsa-miR-642b-5p,
hsa-miR-644a, hsa-miR-645, hsa-miR-647, hsa-miR-6499-3p, hsa-miR-650, hsa-miR-6500-3p, hsa-miR-6501-3p, hsa-miR-6501-5p, hsa-miR-6503-3p, hsa-miR-6504-3p, hsa-miR-6506-5p, hsa-miR-651-3p, hsa-miR-6511a-3p, hsa-miR-6511a-5p, hsa-miR-6511b-3p, hsa-miR-6513-5p, hsa-miR-6514-3p, hsa-miR-6514-5p, hsa-miR-6515-3p, hsa-miR-6515-5p, hsa-miR-6516-3p, hsa-miR-6516-5p, hsa-miR-653-3p, hsa-miR-654-3p, hsa-miR-656-3p,
hsa-miR-660-3p, hsa-miR-663a, hsa-miR-665, hsa-miR-670-3p, hsa-miR-6715b-5p, hsa-miR-6719-3p, hsa-miR-6722-3p, hsa-miR-6726-5p, hsa-miR-6727-3p, hsa-miR-6728-3p, hsa-miR-6728-5p, hsa-miR-6731-3p, hsa-miR-6731-5p, hsa-miR-6733-5p, hsa-miR-6734-3p, hsa-miR-6736-3p, hsa-miR-6739-5p, hsa-miR-6741-3p, hsa-miR-6744-3p, hsa-miR-6745, hsa-miR-6747-3p, hsa-miR-6748-5p, hsa-miR-6749-3p, hsa-miR-6750-5p, hsa-miR-6752-3p,
hsa-miR-6754-5p, hsa-miR-6756-3p, hsa-miR-6756-5p, hsa-miR-6758-3p, hsa-miR-6758-5p, hsa-miR-676-3p, hsa-miR-676-5p, hsa-miR-6760-3p, hsa-miR-6760-5p, hsa-miR-6763-5p, hsa-miR-6766-5p, hsa-miR-6768-5p, hsa-miR-6769b-3p, hsa-miR-6771-3p, hsa-miR-6772-5p, hsa-miR-6773-3p, hsa-miR-6777-3p, hsa-miR-6777-5p, hsa-miR-6778-3p, hsa-miR-6778-5p, hsa-miR-6779-5p, hsa-miR-6780a-3p, hsa-miR-6780a-5p, hsa-miR-6780b-3p, hsa-miR-6780b-5p,
hsa-miR-6781-5p, hsa-miR-6784-3p, hsa-miR-6785-5p, hsa-miR-6787-5p, hsa-miR-6788-5p, hsa-miR-6790-5p, hsa-miR-6791-3p, hsa-miR-6791-5p, hsa-miR-6792-3p, hsa-miR-6792-5p, hsa-miR-6793-3p, hsa-miR-6794-5p, hsa-miR-6797-5p, hsa-miR-6798-5p, hsa-miR-6799-5p, hsa-miR-6802-3p, hsa-miR-6804-5p, hsa-miR-6807-5p, hsa-miR-6808-5p, hsa-miR-6809-3p, hsa-miR-6810-5p, hsa-miR-6811-3p, hsa-miR-6814-5p, hsa-miR-6816-3p, hsa-miR-6816-5p,
hsa-miR-6817-3p, hsa-miR-6817-5p, hsa-miR-6818-5p, hsa-miR-6819-3p, hsa-miR-6820-3p, hsa-miR-6821-5p, hsa-miR-6822-5p, hsa-miR-6825-5p, hsa-miR-6827-5p, hsa-miR-6828-3p, hsa-miR-6828-5p, hsa-miR-6829-3p, hsa-miR-6831-5p, hsa-miR-6832-3p, hsa-miR-6833-3p, hsa-miR-6833-5p, hsa-miR-6836-3p, hsa-miR-6836-5p, hsa-miR-6838-5p, hsa-miR-6840-3p, hsa-miR-6842-3p, hsa-miR-6844, hsa-miR-6846-5p, hsa-miR-6847-3p, hsa-miR-6848-5p,
hsa-miR-6849-3p, hsa-miR-6851-5p, hsa-miR-6855-3p, hsa-miR-6855-5p, hsa-miR-6856-5p, hsa-miR-6857-3p, hsa-miR-6857-5p, hsa-miR-6858-5p, hsa-miR-6862-3p, hsa-miR-6864-3p, hsa-miR-6866-3p, hsa-miR-6867-3p, hsa-miR-6867-5p, hsa-miR-6868-3p, hsa-miR-6870-3p, hsa-miR-6870-5p, hsa-miR-6873-3p, hsa-miR-6873-5p, hsa-miR-6875-3p, hsa-miR-6875-5p, hsa-miR-6877-3p, hsa-miR-6877-5p, hsa-miR-6878-3p, hsa-miR-6878-5p, hsa-miR-6879-3p,
hsa-miR-6880-5p, hsa-miR-6881-3p, hsa-miR-6883-5p, hsa-miR-6884-5p, hsa-miR-6885-3p, hsa-miR-6885-5p, hsa-miR-6886-3p, hsa-miR-6887-3p, hsa-miR-6888-3p, hsa-miR-6889-5p, hsa-miR-6890-3p, hsa-miR-6890-5p, hsa-miR-6892-3p, hsa-miR-6892-5p, hsa-miR-6893-3p, hsa-miR-6893-5p, hsa-miR-6894-5p, hsa-miR-7-5p, hsa-miR-7106-3p, hsa-miR-7106-5p, hsa-miR-7107-5p, hsa-miR-7110-3p, hsa-miR-7111-3p, hsa-miR-7111-5p, hsa-miR-7113-3p,
hsa-miR-7114-5p, hsa-miR-7150, hsa-miR-7151-3p, hsa-miR-7154-3p, hsa-miR-7156-3p, hsa-miR-7157-5p, hsa-miR-7158-3p, hsa-miR-7159-3p, hsa-miR-7160-3p, hsa-miR-7160-5p, hsa-miR-7162-5p, hsa-miR-718, hsa-miR-744-3p, hsa-miR-744-5p, hsa-miR-7515, hsa-miR-758-5p, hsa-miR-761, hsa-miR-762, hsa-miR-765, hsa-miR-766-5p, hsa-miR-767-3p, hsa-miR-7702, hsa-miR-7703, hsa-miR-7845-5p, hsa-miR-7847-3p,
hsa-miR-7850-5p, hsa-miR-7855-5p, hsa-miR-7974, hsa-miR-7977, hsa-miR-8055, hsa-miR-8059, hsa-miR-8063, hsa-miR-8068, hsa-miR-8072, hsa-miR-8074, hsa-miR-8076, hsa-miR-8080, hsa-miR-8081, hsa-miR-8082, hsa-miR-8085, hsa-miR-8088, hsa-miR-8485, hsa-miR-873-3p, hsa-miR-874-3p, hsa-miR-874-5p, hsa-miR-877-3p, hsa-miR-877-5p, hsa-miR-885-3p, hsa-miR-887-5p, hsa-miR-888-3p,
hsa-miR-889-3p, hsa-miR-890, hsa-miR-891a-3p, hsa-miR-891a-5p, hsa-miR-892a, hsa-miR-892c-5p, hsa-miR-9-3p, hsa-miR-9-5p, hsa-miR-920, hsa-miR-922, hsa-miR-92a-3p, hsa-miR-92b-3p, hsa-miR-92b-5p, hsa-miR-93-5p, hsa-miR-935, hsa-miR-937-3p, hsa-miR-938, hsa-miR-939-3p, hsa-miR-939-5p, hsa-miR-940, hsa-miR-942-5p, hsa-miR-943, hsa-miR-9500, hsa-miR-96-5p, hsa-miR-98-3p,
hsa-miR-98-5p, hsa-miR-99a-5p

microRNA set: GABAergic synapse
